Organism: Mus musculus
Source: miRecords validated targets

Validated targets (1):
- Sox9 (SRY (sex determining region Y)-box 9): PMID 22102413

microRNA: hsa-miR-145
